Ascorbate and aldarate metabolism
Danio rerio, FishEnrichr library KEGG 2019

Set type: genes taking part in a curated pathway

Genes (18):
aldh7a1, rgn, aldh2.2, aldh3a2a, aldh9a1b, aldh2.1, ugdh, ugt1ab, aldh9a1a.1, aldh3a1, ugt2a1, ugt1a1, gkup, aldh16a1, ugt2a2, miox, ugt5g1, aldh3a2b
